GO term: 7S RNA binding
Species: Candida tropicalis MYA-3404
Database: Gene Ontology annotations
Description: Binding to a 7S RNA, the RNA component of the signal recognition particle (SRP).
Identifier: GO:0008312
Parent terms: is a RNA binding
Aspect: molecular function
Evidence codes: IEA electronic annotation

Genes annotated directly: enables, IEA (6):
- CTRG_00310 (RNA-binding signal recognition particle subunit)
- CTRG_02800 (signal recognition particle subunit)
- CTRG_05632 (signal recognition particle subunit)
- SRP54 (RNA-binding signal recognition particle subunit)
- CTRG_04600 (signal recognition particle subunit)
- SEC65 (RNA-binding signal recognition particle subunit)
